CTCF MELCELLLINE MM9 (part 2 of 2)
Mus musculus (genes given as human orthologs), ChEA3, ENCODE ChIP-seq library

Content: genes bound by the factor in one ENCODE ChIP-seq experiment

Putative targets, continued:
JAK2, VAMP5, PLXND1, PRDX1, ABCB8, PUS1, PGAM5, RBM46, TADA2B, EXD1, NUF2, SLC27A4, FTO, SLITRK6, PAIP2, GLRX3, TIMELESS, SEC16A, ABRAXAS1, CNEP1R1, KANSL1, WDR76, PLAUR, ZFC3H1, RPL18A,
ILF2, SCARB2, PEX5, TRIAP1, AGO2, ARMC5, ALS2, PPP1R9B, ST3GAL1, NRN1L, TSPAN1, WWOX, SNX21, PAIP1, MRPL2, UQCC2, NPHP3, CACNA1S, SMAD5, GPAT3, GOSR1, PITPNB, PAFAH1B3, CARS2, TAF9,
RABIF, SLC9A4, NUP160, SMPD4, DTWD2, THTPA, FRG1, SNAPIN, STAM, ZDHHC18, ETV2, PIK3IP1, TENT5A, PTPN4, METTL17, OAZ1, SNX16, ABCC10, DALRD3, ZDHHC1, PPIE, TBC1D8, SMS, MESP1, TEX22,
CHRM4, TMEM201, RASSF2, CLCN3, FDXACB1, NHERF2, RPN1, ABCA1, AVL9, MRPL32, PMM1, PLAA, PPP5C, RCHY1, H3C6, TFEB, UNC45A, CPNE2, WDR86, SKP1, SLC35B2, THRA, NRIP1, GLOD4, SNRPE,
FUZ, MYNN, MRPL12, GRHL1, E2F6, CHTF8, N4BP1, ATOSB, PPP1R36, SLC35A4, SLC35A5, TCAM1P, NCOA1, INTS11, WDTC1, BPI, AIFM3, SLC25A1, PCDHGB5, RB1, TONSL, MSL1, MITD1, OCRL, RNGTT,
ZBTB14, PRKN, FITM2, SRSF2, TLCD5, SETMAR, CENPS, SSRP1, MAFA, GATAD1, MFSD8, NIFK, MXD3, VAV1, CCT7, MYC, ROR1, CUL5, PTPN13, FOXD2, SRP9, FAIM2, WARS1, RRS1, RAMP1,
FECH, FNTB, SNX27, SAT1, IRAK1, PIDD1, DNM1, PALS1, NME8, GCN1, FZD5, IRF1, ADPRHL1, ARPC1A, DCTN6, GPBP1L1, HECTD1, CHEK2, DDB2, VGF, RMND5B, CEP152, CHIC2, RAB32, INTS7,
PKNOX1, TGM2, MBD1, SNORD49A, ERCC5, SNORD93, FCSK, VPS13B, ADAP1, VPS36, HM13, PI4K2A, EXOC6B, DDO, HLCS, AZI2, LRRC8A, DUSP23, SYNM, MPC1, RUNDC1, RASGRP2, MIR615, BUB1, EIF4E,
LRRC73, SRRM1, SAMD1, CPSF7, CEP85, RTF2, CLIP2, SLC6A4, NAB1, MTDH, MRPL23, IPPK, RPL11, OXSR1, DMBX1, PRPSAP1, TRPV2, CHP1, PEG13, EEFSEC, FZD4, TTLL4, RPL27, CSK, TSSK6,
RNF214, TIPARP, TRPC1, CENPB, INSRR, RPL37, EIF3F, SLC44A4, AMDHD1, GPX8, MIR136, CCDC110, FAM107B, MOCS1, MRPL10, LRWD1, CSF1, HIF3A, HCN3, FAM3A, TMEM9B, FADD, BRCA2, DYNLT5, CYB561A3,
NDUFB7, PHRF1, RPS14, DFFB, MPG, AGPAT1, RAPGEFL1, NEK7, NR1I4, NR6A1, CASP2, SGTA, DCAF12L1, ZBTB26, CIZ1, HIPK3, HCRTR1, SMC1A, MTMR6, TK2, PIP5K1B, MTG2, LRRC49, EFR3A, IBA57,
RSRC2, LTBP2, BTBD16, MYO19, CCNA2, NPEPL1, FEM1A, MSANTD1, ELF4, CNOT2, VPS13A, S100A13, TRNAU1AP, WFIKKN1, RPS11, SNX9, PSMC3IP, LYZL6, RBCK1, ANKRD17, FAM117B, STAMBP, EIF2AK1, DENND2D, TXLNB,
TGFB3, LRRC59, HSPG2, AADAT, RRAGA, EXOSC4, NPR1, DDX51, WDR3, SNAI1, RAB28, RELL1, SOD2, TSTD3P, PKN2, CDC27, BMP1, CPT1A, PCDHB14, NSMF, MRM1, TGFA, IRF2BPL, MAD2L2, ARHGAP26,
EFNB1, TEX10, CASKIN2, KCTD18, PLXNC1, DUS1L, MAN2A2, MTREX, LAS1L, SIRAL2, IRGM, COMMD1, SCYL1, POU2F2, NFE2, LMO1, RAC3, DTYMK, HECTD2, PRSS57, MFSD12, PCDHA7, SPG11, CREB1, TPH2,
PCDHB11, SMYD3, PCDHGA12, PCNX2, FBL, ABCE1, SSNA1, TMED6, UBL3, SART3, PXYLP1, ARID2, MYL6, IRF9, CCDC25, SNAPC5, LYL1, POLE2, B3GALT6, GIN1, ATP5PO, CD300LG, NDUFA12, ADPGK, HEXB,
LETM1, BMPR2, LGALS3BP, CDC14A, LRCH3, PARK7, P4HA1, LRRCC1, HASPIN, SCAMP2, ADPRM, CSF3, HDLBP, PKLR, PUM1, JRK, ENDOD1, TRIM14, VARS2, GPHA2, NFKBIB, ACTL6A, CCNY, CPNE3, POU2F3,
PGA5, ELOVL6, GET1, CAB39, CHSY1, SOAT1, PALM, RPIA, HDAC10, RPS6KB1, ANAPC7, CCDC92, CCDC9, EIF5A, TTC14, IMP4, SLC19A1, RHD, LIMD1, UBR7, ATP13A2, SNRPD1, EEIG1, DLGAP5, SH3GLB1,
DNMT3L, TMEM106C, POFUT2, TOR1AIP2, TMEM80, GADD45A, IKBKE, TRIM46, RHOG, ZFP41, GCSAM, MSH3, UBQLN4, PHLPP1, RSPH6A, EIF3G, ACADSB, OSTC, PREP, CEP135, STX2, SENP3, PARN, RPL13A, CDK5RAP3,
PPME1, PIAS1, PPDPF, IFT46, LMBRD1, SLCO2B1, CAMTA2, ALKBH2, SPC24, NENF, COMT, MORN3, MIR132, CRIP2, ANXA2, HS6ST1, RECK, PLPP6, DNAJC14, RNF139, CIAO1, PPP1R1B, SH3BP1, LRCH1, SIK1,
GLS, RSBN1, PDPK1, SAA3P, ANKRD33, ARF5, SLC7A7, NFIC, SERP2, SH2B3, TMEM278, ARHGAP11A, KCNE3, HELQ, DSEL, SNHG5, NDUFS3, AFG2B, RNF14, TBL3, DBT, ZNF638, UBE2A, USB1, PEAR1,
SMG7, ANKRD35, THAP12, MALAT1, RASSF5, SAPCD2, S1PR1, GAN, LIF, UCKL1, FBXO6, ALDH7A1, TCAF2, CSMD3, PTPN9, FAHD1, ST7L, HSH2D, HSD17B6, CALCOCO2, DPH7, ADO, RPRD1A, CCDC137, RBM48,
TIPE2, TRIP10, TAF3, SLC23A1, MAPT, HIC1, B3GNT8, TANGO2, KPNA6, TMEM151B, ACAA2, RAD54L2, RTN4RL1, GNL3L, GNL3, PARP9, RAE1, SAR1A, EIF1AX, PRKRIP1, KLHL22, SEC24B, NFKBIL1, ACTR1B, ECD,
MLYCD, KDM5B, PIM1, IMPDH1, GEMIN4, IL6ST, TMEM67, ATP8B2, PFDN5, NUP54, ITPRIPL2, LPCAT3, FLVCR1, TAF15, CYLD, ATP11B, PCGF2, CBX2, DVL3, SERP1, HERC4, PCDHB12, SGCE, ACTR8, NUDT5,
MBTPS2, AP2A1, TIMM10B, SLC36A1, KCNH1, IWS1, PCDHA5, NOP14, THNSL1, P3H4, PLXDC1, ATP5MC2, HEATR5A, ANO8, CXXC1, NT5DC3, EMG1, RPLP0, MIR150, PRR3, ZMYND19, MAN2B2, TSFM, DLX3, CBFB,
BOLA3, SSTR2, RBM38, FUT7, SLC4A8, SREK1IP1, PPIF, GAB3, NDUFS4, NEK8, TBC1D10C, UBC, MAN2B1, INPP5E, ARL8A, DPH3, MPND, SERTAD3, ACOT9, RNF34, DNAJA2, FCHSD2, SMTN, RGL2, EFNA1,
LRRK1, TMEM62, HOXC10, DUSP5, NAB2, WIPF2, ALG5, LSM4, VMA22, CYB561D1, PRSS38, MIR449B, DNAJC2, RPL32, AQR, ACCSL, COG4, USP22, PTPRU, CENPC, TRIM50, USP2, FAM228B, RHOF, TCP11,
TOMM5, MAPK1IP1L, TMEM134, DDX41, OLFML2A, PCDHGB2, UQCC5, DTNB, PMAIP1, TRMT61A, SHF, UBE2K, TBC1D22B, MUC1, NAPG, ATOSA, GAS2L1, TPGS1, TBC1D13, RND2, STT3B, ABCA2, FPGS, TESK1, MCAM,
RPL36A, YWHAH, DOP1B, ABHD14B, PRRC2C, DTNBP1, EFR3B, RCBTB1, ST6GALNAC3, KAT5, MCPH1, PINLYP, VKORC1L1, NOB1, PCDHA6, RAC1, ATP11C, PARP6, BRIP1, GBP3, MTG1, TSGA10, NTN5, ANKRD39, CD2AP,
IFT38, ZFP28, SYTL1, SNORA24, ABCA3, FASTKD5, SNN, CCNB2, PSMG2, EPHB1, GRINA, ANO10, APAF1, BMF, OSBPL11, USF2, PTH2R, TSLIG3B, PIK3AP1, VTI1A, PCDHB6, VSIG10, PRKAB1, PPEF2, ABHD14A,
EIF4E2, ZFPM1, MED20, FADS3, ASTE1, PRSS56, MBD6, RNPS1, TMEM164, RDH10, EML5, DDB1, ANAPC2, TMTC2, MYO1D, WDFY3, SLAIN2, CREBBP, MAPK9, FUS, NMUR1, EPHB3, RNF181, FADS6, NDST1,
NSMCE3, TTC5, RTCA, DPEP3, MOSPD1, ADPRS, H2AC11, METTL1, SIRT6, FHOD3, BSPRY, N4BP2L2, GTF3C4, SNX15, PCBD2, ATP8B3, CYSTM1, SAR1B, RXFP3, SGPP1, DLL4, NEMP2, DDX20, PPM1F, ATP6V1B2,
AAMP, SCARNA2, ETV4, RACGAP1, ALKBH4, USP16, CDC42EP4, SLC39A13, GZF1, PNP, ADAMTSL4, CLPB, TRPM4, NOP10, MTR, LRP2BP, DCAF15, SLC16A11, ABHD8, PRPF18, PRSS41, ZNF318, WDR5, SNX19, WDR91,
GABPB1, CUTC, TSLIG3A, UNC50, CCR7, TMEM229B, CBX7, TMEM167B, PRSS50, SLC25A35, ASB6, NMT2, USP36, MAP4K5, CDR2, TBC1D10A, MYBL1, DMTF1, ROGDI, EIF4G2, ELOVL1, TNK2, PCDHGB7, C1S, MMS19,
NGDN, ASNSD1, KIF26A, PDIA3, PAQR4, CTNNBIP1, TMEM232, NRM, HMX2, PTPN2, GTF3C6, WDR33, TSHR, MRPS18A, MRPL49, DNAJC3, LRRC66, ANKRD2, SLC5A8, TMCC3, CCDC142, RIMBP2, CYTH4, FOSB, DHX57,
MRPS7, DGKZ, H6PD, ITGA8, HSP90AA1, EHMT2, SMARCC2, ZPBP, DUS4L, NRXN2, SLC5A6, NEK1, RPS2, RASL11A, GDF7, MED23, PRELID1, CD2BP2, PLEKHB1, SLC5A5, PITPNC1, PDCD6IP, H4C11, MC1R, LMNB1,
PRPH, NLRC4, YIPF6, CTDSP1, CEBPD, IGFBP4, LRRC20, YARS2, CDC16, SLC41A3, OXT, TWSG1, FASTK, ARRB1, LAMC1, BID, MIR203A, MTTP, DCBLD1, WDR18, ADAMTS3, KIFC2, WDHD1, NT5C1A, TSPAN10,
TMCO1, WDR37, STAB2, RILP, STYX, SPRED2, GLIPR2, PDGFRL, ERMP1, RALGAPB, CRYZ, COL13A1, MEGF10, UTP3, SMAD3, FAF2, UBE2L6, AHNAK, RPGRIP1L, CBL, RAD17, ZFYVE21, POLR2M, ISCU, ZC3H15,
SERINC3, PPARA, PBRM1, CUEDC2, EID2, LRRC45, GNG2, ZFP36L2, USP27X, TSPYL1, SF3B2, TMEM65, CDK6, NR1H3, ASCL5, CLUH, WDR81, AKIRIN1, DYNLL1, CACNG7, DOCK9, PPP3CC, RPL23A, ERRFI1, ACTN4,
AIRE, SPEF2, RHBDF2, TMEM221, SLC39A9, ALPL, TAF11, CDK8, FLII, RMND1, ASB4, ERCC4, ALLC, NCDN, NCEH1, RAB29, PIK3C2B, SLC12A2, M6PR, RBSN, CAGE1, RAPGEF3, SARNP, PIMREG, CRIP1,
HES2, APOB, ZBTB8A, PPP4R3B, CYB561, NIP7, NARF, GCLC, ATP8A1, RTN4, DCTN1, AMH, SMIM5, RAB11FIP5, USP24, NAA16, ACER2, ART4, PCDHGA4, RPH3AL, IL17D, EPHA1, CYRIB, MYH11, HAUS5,
INKA1, PPIP5K2, TRAPPC3L, WEE1, TRAPPC2L, BCL2L1, KDELR1, MYO1H, BRPF3, MOAP1, ARGLU1, TTLL1, NBN, GRB2, IFT80, RASAL1, CFAP184, PDLIM7, TMEM170A, APEX2, TBX2, ELOVL4, CORO1C, RALGAPA1, KIF20B,
CNPPD1, PPT2, TCP1, RIBC1, PSTK, ESR1, ARL10, REPS2, MST1R, U2AF2, NIBAN3, SRF, RNF43, MAP3K3, CLEC10A, SYN1, MARK3, PRSS48, PHC1, BAMBI, RPL5, GTPBP6, ACSF3, RPS15, ACCS,
NUP133, RNF157, CASD1, COX7A2L, SNORD83B, TMEM82, CELF5, PDE4A, LZTFL1, CD164, HGH1, OTUD7B, EEF1AKMT2, RNF187, RBL1, FAM131B, TIMM9, FANCG, B3GNT3, SCYL3, MAP1LC3B, POLQ, EXTL3, ANKIB1, CDK5RAP2,
PIK3C2A, CABIN1, NKIRAS2, S1PR2, CRELD2, ATP5MG, NOD1, ARMC12, BSCL2, SLC30A5, CHMP1B, MGARP, PLCD3, TERT, VPS26A, GARS1, GAREM2, POM121, RAB35, MDM2, NCOR2, NR2C2AP, FNIP2, ETS1, TLE6,
UBE2V1, SPOCK1, TACO1, MEF2D, TMEM242, TMCC2, LDLRAP1, ANGPTL6, OCSTAMP, SLC35D1, DENR, INPP1, PINX1, PPAT, TMEM64, RAB27A, GDPD1, TFDP2, CENATAC, TOP3B, PSMB5, PTPA, SAMD9L, SEMA4D, MOB4,
PCDHA4, AUP1, EPN1, NT5C3B, PCDHA3, PTMS, KDM4B, DHX8, GDPD2, RWDD3, CRLF3, MCM5, CHIT1, DPM1, ACYP2, UBE2L3, PPT1, MUS81, TRAPPC3, HSCB, SOCS6, C2CD4B, SLC35E4, BBC3, MIR187,
PLEKHF2, MAST1, FOXJ1, TSPAN6, KIDINS220, NBEA, COIL, ZFAND5, WAS, CIDEB, MFSD6L, CCDC59, OSCAR, LARS2, CLK3, CDS2, NPDC1, EXT2, IRAG1, SUMO3, FUCA1, PLEKHG5, H2BC13, KPTN, MIR449A,
POGK, SH3RF1, PRR14, PTK2B, ARCN1, PKN3, CHERP, GRN, GPRC5B, SYAP1, GLIPR1L1, PIGQ, ZZZ3, LRRC4C, SNORA17A, IGSF9, NDUFC1, BATF3, ASGR1, SLX1B, OSM, FEM1B, RCE1, STXBP4, SNORD35A,
GRM8, B3GLCT, DNAJC25, MYO7A, SENP6, CMTM6, CDKN2B, LAMTOR2, DEF8, EZH1, MNT, PAQR7, DGCR6, C1GALT1, KIF23, UBR4, HNRNPDL, C1QBP, LTB, TOP1MT, SREBF2, TREX1, PLXNA3, ABCC1, NABP2,
MEAF6, GSTM1, DBF4, MGAT5B, SEC11A, RIPOR1, ALAS1, VPS72, ORAI1, CLN6, TMEM38A, ZYX, NELFE, DLK2, TYSND1, FASTKD4, F8A1, STXBP1, POLDIP2, TRIM47, GLB1, USP30, AP1G2, PTS, RNASEH1,
SFN, PLEKHG4, HAUS7, ASIC5, YDJC, FAM187B, AHCYL1, MEN1, PPP1R15A, TPR, PLPP5, ATF1, ANKRD50, SH2B1, ESYT2, FBXO9, MBOAT2, CALM3, TRAF6, TOPBP1, SLCO3A1, SNRNP70, MPP2, RHOBTB1, METTL21A,
TTL, MTERF2, NNT, CXCR4, METRN, INSR, ALG14, STPG1, FKBP4, ANKS1A, APOA1, HSD17B8, CPNE4, LCORL, MALT1, CCDC127, MSH5, BDKRB1, RAP2B, GDA, TMEM191C, C8G, ABCC5, PIGH, TFR2,
GATD1, GATC, ACBD3, PTPN20, TLCD1, DHX9, KHSRP, FUT4, URAD, MTFMT, KCNK15, QTRT2, APPL1, BAZ2A, CHCHD1, INTS14, ZFHX3, MAPK14, SPTLC2, ISLR2, NDUFV2, PDGFD, ERFE, RAMAC, MRM2,
GNG10, CYB5R3, MIR449C, CHD9, TMEM9, MXI1, ARL4D, RGS12, NPC1, RBM45, DHX37, SMARCD3, DEPDC7, SLC9A8, SCG2, ELF2, RIT1, GRK6, SHOC2, RPS8, IFRD1, ELN, EAPP, GNG8, ITPK1,
ROCK1, RFC5, RAB5C, FOXA3, PDK2, RAB3GAP2, H4C4, TMEM87B, SLC6A6, MIR574, TMEM270, TAMALIN, CMAS, GAREM1, ASPH, TCEANC, MARF1, RBM4B, KRTCAP2, MLF2, UPF3A, POLD3, CCDC107, TANGO6, SH3KBP1,
CHFR, DEK, DNMBP, PIP5K1A, ARHGDIA, GALT, MAT2A, CAPN15, JMJD7, ARL15, CLK2, ATG2A, ABR, CDC42BPG, USP46, SPNS1, CLINT1, SPRYD7, TAL2, INF2, CIMAP1A, UBE2Q1, UBE3D, KMT5A, ETV3,
SUCLG1, CASTOR1, UPK1A, ESCO1, RALGDS, YAE1, GNG12, TUBB2A, CIB2, RPL28, UTY, ALG2, DYNC1LI2, ARFGEF2, NOL12, RNFT2, PLEKHA3, OCEL1, TBC1D1, GOLGA7, MIR191, DGKA, BRK1, MRFAP1, MIDN,
H4C14, CAPN5, KMT2B, GIGYF2, KLHDC9, PGM3, CEP55, POP4, FRAT1, USP40, ELAC1, PNISR, SPIN1, BAZ1B, FOXK1, ARL8B, TMC8, MACROH2A1, LSM10, MAP3K15, PRADC1, IQCK, URI1, CCDC121, ATXN7L1,
HAS2, PHLPP2, AAMDC, B4GALT7, APOBEC2, LARP1B, SKIC8, TMPPE, OXNAD1, OAT, GGCX, MAP2K2, RTN2, UHMK1, HNRNPUL1, MINDY3, GTPBP4, FHOD1, TMEM151A, RSAD1, KDM1A, ERLIN1, LEO1, SDF2L1, ADRM1,
XPO1, SLC25A46, OSBPL3, APEH, PLPP2, TYW3, ROMO1, PARP3, SFXN2, TBK1, XYLB, SEMA3G, PABPC4, NIPAL3, BRD1, ALOXE3, CEP170B, APOO, RPP14, AP1AR, TLR1, PCNX1, PXK, IKBKG, PIGZ,
CTDSPL2, GRPEL2, PJA2, EXOC4, PRPF40B, DEPDC1B, KATNAL1, CNNM3, LRRN3, TAMM41, MRPL17, SCPEP1, ABHD15, GUF1, SOD1, SNORD34, HOMER3, TMC6, PPP1R14A, RAB1A, CR1L, TLE3, PGAP6, SNAPC1, BEST1,
PSMD11, FKBP2, CITED2, SLC50A1, REXO1, SNHG7, FADS2, RNASEL, PDHB, PTPN7, CCDC71L, CGRRF1, MYB, TTC33, CGNL1, FHIP2A, ATP6V1C1, RAD9B, HYI, GON4L, PTGES2, UQCRC1, PLIN3, FGF2, KBTBD4,
SFT2D2, ALDH5A1, PAK4, CDK5RAP1, FKBP7, UBE2G2, TIAL1, ALMS1, HINT1, PSMD6, CORO2A, PPM1E, RARS1, GLCCI1, TFB1M, GIPC3, DOK4, SWSAP1, NKPD1, TESK2, ZMAT1, SPNS2, TEKT5, BCL6B, CHMP7,
DNAJC12, STAM2, CTSA, SV2A, ADAM10, SYNE3, DTD1, MRPL30, SH3PXD2B, MYLIP, KLHL2, NAGS, CYTH1, NDUFAF4, CDKL2, YTHDF3, GEMIN5, RPP21, NOP2, VSTM5, BYSL, JAK1, PLEKHH1, PRKAR2B, CWH43,
TRAF5, IGF2R, TWF2, ME2, USP38, TEAD3, IPMK, PCDHB2, C2CD3, DRC4, LY6K, TTC4, MMP17, CEP120, NF2, TM2D3, UBTD2, NTNG2, PPHLN1, PAFAH2, H1-5, IRF4, GFM2, ZBTB33, COG1,
PPM1D, CCDC97, POLD1, IRGC, CTSC, SLC29A3, VPS37D, PPM1A, KCNQ1, CCDC126, BDH2, SMIM13, IDH3G, IPO8, TUBGCP4, B9D1, DET1, RFLNB, SNORD32A, PHF12, EIF4A3, STRA8, PLCB3, LRFN4, SH3GL1,
NAE1, CCDC42, MKI67, EEF2, INHBE, PELI1, VPS11, PPA1, UBE2T, RABEP1, LTC4S, PCDHB10, PEX3, ABT1, MINPP1, PIP4K2B, LINS1, USP47, MRPL58, KAT2B, DAND5, DRC2, DNA2, FZD7, CDR2L,
SPRYD4, SMC5, SPART, ECT2L, DDAH2, CDH24, DTX3L, SNORD33, POLR2H, H2BP2, TSC1, PXMP2, TTC7B, HPS1, IDH1, SYT12, S100A14, MED13, ANKRD42, CORIN, TMEM169, CNBD2, SLC52A3, GYPA, MAFF,
CTPS2, ASF1B, SAP30L, NEUROG2, VGLL4, TRAPPC2, CERCAM, PCDHGA1, SUDS3, RBM28, FBXL6, ANO6, GLYCTK, ARHGAP9, CNIH1, PDXDC1, USP39, IQUB, PCDHB8, TAF5, TBC1D2B, IGF1R, MEMO1, RAD51AP1, TOGARAM2,
TCHP, CCNDBP1, BCL2L2, EFTUD2, DHRS3, ERCC8, BAK1, MYOG, RPL35, TTPAL, UBR3, TICAM1, SPATA20, DOCK4, ARTN, UIMC1, NOMO1, PPP2R2D, PDRG1, G6PC3, R3HCC1L, SNX18, SIK3, TMEM123, PFAS,
SNRPB, COMTD1, CTNNBL1, PTPN23, WDR77, YTHDC2, SCO1, ATAD2B, GALP, PITPNM1, PITPNA, TLCD2, ETFDH, MSL3, XPO4, RAB13, TWF1, GIGYF1, RHOB, SEPHS1, RPS4X, CPED1, SERTAD1, PCDHB3, PLD2,
P3H3, STOML2, ABHD13, NMNAT1, DMXL2, IFT140, CTBS, PPP1R12B, ZKSCAN3, FAM32A, VTA1, BPNT1, HLTF, PPP6R2, RAB2B, PTGDR2, LRRC42, FBXO11, SLC75A1, LETMD1, COL6A2, PEX19, TPT1, OTUD3, MGAT5,
ADH1A, DEPDC5, PRR14L, SERF2, MED7, STIM1, CCT5, WDFY2, CACYBP, RTL9, ATG16L2, FNTA, MTF1, TK1, COPZ2, ACBD4, AAAS, SYDE2, GPR3, SBDS, PPP1R37, HPS5, HAGH, VMO1, LUZP1,
ZBTB46, CLK4, DAPK1, BUD13, DNASE1L3, ANKRD52, ZC2HC1C, PKIB, MYL4, TM9SF3, TTC28, PCDHGB1, FANCE, REPS1, CENPE, ALDH1L2, UCHL3, NDUFV1, GNMT, SCRN2, TMEM198, CUEDC1, SNHG12, MAPKAPK3, AP5S1,
DYNLT2, CAAP1, NELFB, ELOVL7, ANKLE1, H2BC11, NOXO1, AMZ2, SCAF8, MSL3B, CCNB1, DKK4, NAGPA, CCDC88A, AANAT, IPO7, WDR4, BAD, TOR1AIP1, RPS19, BCL2L11, RPS5, TRAF7, GATAD2B, EWSR1,
FRMD6, JUP, FUBP1, SNORD65, PDCD2L, CENPV, IL18R1, RFTN1, NPTN, PCID2, SYNJ2, SENP5, ASAP1, STIMATE, PACRG, PPM1J, CYP2W1, DPY19L1, FKRP, EML4, PHLDB1, ABHD1, GALNS, PIGV, SRCIN1,
VKORC1, HDDC3, MPPED2, MAP3K5, PNPLA2, NRARP, HYAL2, RPL9, POMT1, SCGB1C1, MED18, ABHD5, MMADHC, POLR1A, SLC52A2, ICMT, LPIN2, SNRNP35, LAMA1, ADSL, MRGBP, TRIB2, DYRK2, DBNL, BTRC,
LTB4R2, GPATCH2L, MAP3K12, ARHGEF39, OAZ3, RPL7L1, SRP72, ACOT2, COG2, NMI, ACYP1, PRMT9, PARL, GNA11, TXNDC11, PLA2G12A, PADI2, SFXN3, OLFM2, CDK16, ST6GAL1, FLYWCH1, AOX1, ZC3H11A, DHX36,
CSTF2, ZEB2, SIN3B, SARS2, LRCOL1, UBAP2L, CSRNP2, TM4SF5, SBF1, EME2, MARVELD3, CDC25B, RRP1, RAB5A, PARM1, CREBL2, KLC2, LDLRAD3, LPCAT4, TOR2A, RPP25L, SNORD42B, UAP1, DPY19L4, CEP76,
NDOR1, PPM1G, DACT3, SHROOM1, INTS10, MOB3B, TMED2, MRPL34, SNHG11, SETD7, RPP30, THBS3, RPL34, ERBB3, KCTD5, PIGO, RGCC, GORASP2, TMEM109, LIN9, MFSD1, NSUN6, SLC6A8, AHSA1, ZMYM2,
AFTPH, MEIS3, SELENOM, MYOF, NUP205, NLN, CFL2, GDF5, USP4, GPR157, POLR2C, RO60, KLHL11, YBX3, CISH, NEMP1, MITF, NLE1, NR2C1, SLC60A1, RPS6KC1, CCNE1, ATP2C2, MLLT11, USP3,
CDCA7, IFIT2, WRNIP1, RFX2, TMEM126A, DDX39B, P3H1, THOC2, FHIP2B, MYRF, SWAP70, EXOC8, LYSMD1, RPUSD2, RENBP, ACTR3, AGL, TIMM21, EPN2, CRK, ATG9B, PCDHB16, SCMH1, LSG1, NONO,
ANXA5, CNTRL, FOXRED1, EP300, SEC24C, ATMIN, CTBP1, DNER, EDAR, ABCD3, KLHL24, RPS17, RASSF3, ACADVL, EIF1, GOLGB1, CNNM4, CCDC83, CLASRP, HTR3B, BBIP1, PCYT2, PHTF2, TMEM214
